Organism: Homo sapiens
Source: Probes & Drugs

Targets (4):
- HTT (huntingtin): biochemical pActivity 4.5
- KARS1 (lysyl-tRNA synthetase 1): biochemical pActivity 4.19
- LMNA (lamin A/C): biochemical pActivity 4.45
- RORC (RAR related orphan receptor C): biochemical pActivity 4.45

Compound: LACIDIPINE
